Pediatric Crohns disease
Homo sapiens, Enrichr library Rare Diseases AutoRIF Gene Lists

Set type: genes associated with a disease
Resource: https://amp.pharm.mssm.edu/geneshot/

Genes (146):
ABCB1, ACR, ADA, AGA, ALPI, APC, APOB, ATG16L1, BAX, BCL2, BCR, CARD9, CASP3, CASP8, CCL2, CCL5, CCR7, CD14, CD4, CD40, CD68, CD86, CRP, CSF3R, CTLA4,
CTRL, CXCL1, CXCL10, CXCL9, CXCR6, CYBA, CYBB, CYP4F3, DLG5, EGFR, EPCAM, ERBB4, FAP, FAS, FGF23, FOXP3, FUT2, GALE, GAN, GP2, GPI, GPR35, GUCY2C, HAMP, HLA-DRB1,
HMGB1, HMOX1, HNF4A, HP, HPN, ICOSLG, IFNG, IL10, IL10RA, IL10RB, IL12B, IL13, IL15, IL17A, IL17C, IL18, IL1B, IL1R1, IL23R, IL2RA, IL33, IL4, IL5, IL6, INPP5D,
IRGM, ITCH, ITGA4, ITPA, JAK2, KIT, LBP, LORICRIN, LRRK2, LYN, MAL, MARCO, MEFV, MIP, MLKL, MLN, MMP9, MPO, MSC, MST1, MTHFR, MUC2, NCF4, NKX2-3, NLRP3,
NNT, NOD1, NOD2, NOS2, NOTO, NUDT15, PAPPA, PIP, POLK, PTGER4, PTH, PTPN2, PTPN22, RAC1, REG1A, REN, RHO, RIPK2, RIPK3, S100A12, S100A9, SCD, SLC22A4, SLC22A5, SOCS3,
SRC, STAT3, STAT4, TCF4, TG, TGFB1, TGFB2, TLE5, TLR2, TLR3, TLR4, TNF, TNFRSF6B, TNFSF15, TPMT, UBC, USP25, VIP, XBP1, XIAP, ZNF365
